Organism: Homo sapiens
Source: DSigDB
Evidence: PubChem bioassay activity

Targets (1):
- TDP1 (tyrosyl-DNA phosphodiesterase 1): Potency 2.6609 uM; Potency 3.7586 uM

Compound: PIPERIDIN-2-IMINE
